Compound: triazolam
Species: Homo sapiens
Database: DSigDB
Evidence: approved drug, PubChem bioassay activity

Targets (17):
- GABRB2 (gamma-aminobutyric acid type A receptor subunit beta2)
- GABRG3 (gamma-aminobutyric acid type A receptor subunit gamma3)
- GABRA3 (gamma-aminobutyric acid type A receptor subunit alpha3)
- GABRB1 (gamma-aminobutyric acid type A receptor subunit beta1)
- GABRQ (gamma-aminobutyric acid type A receptor subunit theta)
- GABRA2 (gamma-aminobutyric acid type A receptor subunit alpha2)
- GABRA5 (gamma-aminobutyric acid type A receptor subunit alpha5)
- GABRE (gamma-aminobutyric acid type A receptor subunit epsilon)
- GABRB3 (gamma-aminobutyric acid type A receptor subunit beta3)
- GABRD (gamma-aminobutyric acid type A receptor subunit delta)
- GABRA6 (gamma-aminobutyric acid type A receptor subunit alpha6)
- GABRG2 (gamma-aminobutyric acid type A receptor subunit gamma2)
- ESR1 (estrogen receptor 1): Potency 33.4915 uM; ER Potency (uM) 33.4915 uM
- GABRA1 (gamma-aminobutyric acid type A receptor subunit alpha1)
- GABRP (gamma-aminobutyric acid type A receptor subunit pi)
- GABRA4 (gamma-aminobutyric acid type A receptor subunit alpha4)
- GABRG1 (gamma-aminobutyric acid type A receptor subunit gamma1)
